mitotic spindle assembly checkpoint signaling
Caenorhabditis elegans, Gene Ontology annotations

A mitotic cell cycle checkpoint that delays mitotic sister chromatid separation and consequently the mitotic metaphase/anaphase transition until the spindle is correctly assembled and chromosomes are attached to the spindle. Spindle assembly checkpoint signaling begins with the activated Mph family kinase, and results in the inhibition of the Anaphase Promoting Complex and its activator Sleepy/Cdc20 by the mitotic checkpoint complex (MCC).

Identifier: GO:0007094
Synonyms: mitotic cell cycle spindle assembly checkpoint; mitotic checkpoint; mitotic spindle assembly checkpoint; mitotic spindle assembly checkpoint signalling; signal transduction involved in mitotic cell cycle spindle assembly checkpoint; signal transduction involved in mitotic spindle assembly checkpoint
Parent terms: is a negative regulation of mitotic metaphase/anaphase transition; is a spindle assembly checkpoint signaling; is a mitotic spindle checkpoint signaling
Aspect: biological process
Evidence codes: IBA biological aspect of ancestor; IDA direct assay; IEA electronic annotation; IGI genetic interaction; IMP mutant phenotype; ISS sequence or structural similarity; NAS non-traceable author statement; TAS traceable author statement

Genes annotated directly (8):
- bub-3 (Mitotic checkpoint protein bub-3): involved in, IMP PMID:18248670; NAS PMID:24567362; IDA PMID:25987605; IBA
- zwl-1 (Protein zwilch homolog): involved in, ISS; IBA
- knl-1 (Outer kinetochore KNL1 complex subunit knl-1): involved in, IMP PMID:26119738
- czw-1 (Centromere/kinetochore protein zw10 homolog): involved in, IBA
- san-1 (BUB1 N-terminal domain-containing protein): involved in, IMP PMID:14605367; IEA; IBA
- bub-1 (Mitotic checkpoint serine/threonine-protein kinase bub-1): involved in, NAS PMID:24567362; IDA PMID:25987605; IEA; IBA
- rod-1 (Kinetochore-associated protein rod-1): involved in, IBA
- spdl-1 (Spindly-like protein spdl-1): involved in, IGI with san-1 PMID:18936247; TAS PMID:19468067

Complexes and other annotated entities (3):
- Bub-1-Bub-3 complex: involved in, IDA PMID:25987605
- Mitotic checkpoint complex, Mad-1-Mad-2-Bub-1-Bub-3 subcomplex: involved in, NAS PMID:24567362
- Mitotic spindle assembly checkpoint mad-1-mad-2 complex: involved in, NAS PMID:24567362
